Set: RO82-W-1
Species: Homo sapiens
Database: Harmonizome dataset COSMIC Cell Line Gene Mutation Profiles
Set type: cell line
Association: gene-cell line associations by mutation of gene in cell line
Measurement: gene mutation by data aggregation

Genes (272):
A1CF, A4GALT, ABCC9, ACOT9, ADAM22, ADAM33, ADAMTSL2, AGBL4, AGO1, AHDC1, ANKRD36, ANO9, AP1AR, ARHGAP11A, ARHGEF10, ARHGEF16, ATAD5, ATN1, ATP1A1, ATP1A4, AUTS2, BMP7, BSN, CACNA1H, CAMSAP1,
CASP2, CCR2, CD93, CDH19, CDK11B, CEACAM4, CFHR3, CHD4, CHD7, CHID1, CILP, CLCN2, CLEC9A, CNTLN, COL12A1, COL27A1, COP1, CP, CRB2, CUBN, DCC, DDX23, DHX35, DMXL1, DNAH14,
DNAH8, DNASE1L2, DNHD1, DNM2, DOCK4, DPEP3, DYSF, EDDM3B, EEA1, EIF3I, EPB41L4A, ESYT1, FAM120A, FAM124A, FAM149A, FAM171B, FBXL13, FBXO34, FBXW10B, FCAR, FCGBP, FLNC, FLOT2, FNIP1, FOCAD,
FOXO6, FRMD3, FTSJ3, FURIN, GAS2L1, GAS2L2, GBP4, GCN1, GLCCI1, GLT8D2, GPR162, GPR32, GREB1, GSTM5, HDAC8, HIC2, HLA-C, HYDIN, IARS2, IDNK, IGSF10, IL34, IL36R, ITGA11, JAML,
JMJD1C, KCNK9, KDR, KIF5C, KLB, KLHL14, KRT82, KRTAP1-3, KRTAP10-5, KRTAP5-2, LAMA3, LARS2, LCN10, LILRA5, LIN54, LRP5, LRP8, LRRC3, LRRC42, LRRIQ4, LXN, MEF2D, MEGF10, MEGF8, MEN1,
MITF, MMUT, MTMR10, MTR, MUC12, MUC16, MUC4, MYBL1, MYH6, MYH7, MYH8, MYO18B, MZT2A, NAT1, NAV3, NCAM2, NCAPD2, NCK2, NCR3LG1, NEFL, NEURL4, NLRP2, NPTX2, NRXN2, NUP133,
NUP210L, OR2M3, OR2M5, OR2Z1, OR4A16, OR4K1, OR4M1, OR5AP2, OR6P1, OTOGL, PANX2, PCDHB2, PCDHGB1, PCLO, PCSK2, PDE6B, PDHA2, PEG3, PGM1, PHB1, PHF21B, PHRF1, PHYH, PI4K2B, PIWIL1,
PKP4, PLG, PLSCR4, PLXNB3, PNPLA7, POGLUT1, POLR2B, POR, POTEI, POTEJ, POU2AF1, POU2F1, PPP1R26, PPP4R4, PRAG1, PRDM6, PRG4, PRMT6, PTGIR, PTX4, RAD52, RALGAPA2, RBM20, RECQL5, RELL2,
RNF111, RNF180, RO60, SALL3, SCARA5, SCARB1, SCUBE1, SDR9C7, SEC61A1, SEC62, SEMA6B, SENP3, SERF2, SHPRH, SIRAL2, SLC12A3, SLC17A4, SLC25A41, SLC2A14, SLC37A3, SLC38A6, SLC6A16, SMYD4, SNX5, SORL1,
SOX10, SP140L, SPANXN1, SPANXN3, SPATA31D1, SPATA31D4, SRSF4, SSC5D, STAT3, SUPT5H, TAF1L, TBCK, TEKTL1, TENM1, THSD4, TJP1, TLN1, TMEM143, TMEM201, TMPRSS11D, TNRC6A, TOMM6, TP53, TRAK1, TSPEAR,
TTI1, TXNRD3, U2AF1L4, UBA6, UNC5C, USP48, VPS53, VRK2, VWF, WDR27, WDR87, XRCC1, ZC3H7B, ZFP57, ZFP62, ZIM2, ZMYM2, ZMYND8, ZNF2, ZNF20, ZNF257, ZNF281
